Gene set: Arachidonate epoxygenase epoxide hydrolase
Species: Homo sapiens
Database: Harmonizome dataset WikiPathways Pathways 2024
Link: https://www.wikipathways.org/pathways/WP678.html
Set type: pathway
Association: protein-pathway associations from curated pathways
Measurement: association by literature curation

Genes (7):
- COX5A (cytochrome c oxidase subunit 5A)
- COX8A (cytochrome c oxidase subunit 8A)
- CYP2C8 (cytochrome P450 family 2 subfamily C member 8)
- CYP2C9 (cytochrome P450 family 2 subfamily C member 9)
- CYP2J2 (cytochrome P450 family 2 subfamily J member 2)
- EPHX2 (epoxide hydrolase 2)
- GSTP1 (glutathione S-transferase pi 1)
